microRNA set: regulation of gliogenesis (GO:0014013)
Species: Homo sapiens
Database: miEAA, GO Annotations indirect mature

microRNAs (99):
hsa-let-7a-5p, hsa-miR-10a-5p, hsa-miR-1207-5p, hsa-miR-1228-5p, hsa-miR-1229-3p, hsa-miR-1253, hsa-miR-125a-5p, hsa-miR-125b-5p, hsa-miR-1285-3p, hsa-miR-130a-3p, hsa-miR-130b-3p, hsa-miR-1471, hsa-miR-1827, hsa-miR-185-3p, hsa-miR-193b-3p, hsa-miR-219b-3p, hsa-miR-25-3p, hsa-miR-25-5p, hsa-miR-301a-3p, hsa-miR-301b-3p, hsa-miR-302f, hsa-miR-31-5p, hsa-miR-3117-5p, hsa-miR-3148, hsa-miR-3184-5p,
hsa-miR-3187-5p, hsa-miR-32-5p, hsa-miR-326, hsa-miR-329-3p, hsa-miR-330-5p, hsa-miR-345-3p, hsa-miR-362-3p, hsa-miR-363-3p, hsa-miR-3666, hsa-miR-367-3p, hsa-miR-378g, hsa-miR-3917, hsa-miR-3922-5p, hsa-miR-423-5p, hsa-miR-4281, hsa-miR-4295, hsa-miR-4312, hsa-miR-4319, hsa-miR-4434, hsa-miR-4449, hsa-miR-4486, hsa-miR-4488, hsa-miR-4492, hsa-miR-4497, hsa-miR-4498,
hsa-miR-4505, hsa-miR-4516, hsa-miR-454-3p, hsa-miR-4649-5p, hsa-miR-4668-5p, hsa-miR-4690-5p, hsa-miR-4696, hsa-miR-4722-5p, hsa-miR-4732-3p, hsa-miR-4736, hsa-miR-4746-5p, hsa-miR-4763-3p, hsa-miR-4768-3p, hsa-miR-4783-3p, hsa-miR-4793-3p, hsa-miR-4795-5p, hsa-miR-5001-5p, hsa-miR-508-5p, hsa-miR-5189-5p, hsa-miR-542-3p, hsa-miR-5589-3p, hsa-miR-5681a, hsa-miR-5703, hsa-miR-5787, hsa-miR-6085,
hsa-miR-612, hsa-miR-6165, hsa-miR-6510-5p, hsa-miR-658, hsa-miR-661, hsa-miR-670-5p, hsa-miR-6729-5p, hsa-miR-6770-5p, hsa-miR-6779-5p, hsa-miR-6808-5p, hsa-miR-6813-5p, hsa-miR-6849-3p, hsa-miR-6860, hsa-miR-6893-5p, hsa-miR-7113-3p, hsa-miR-7150, hsa-miR-762, hsa-miR-766-3p, hsa-miR-7703, hsa-miR-8485, hsa-miR-92a-3p, hsa-miR-92b-3p, hsa-miR-939-3p, hsa-miR-940
